Organism: Homo sapiens
Source: Enrichr library Rummagene signatures
Set type: gene sets mined from supplementary tables of open-access papers
Resource: https://rummagene.com/

Labelled down (721):
PER1 C1QTNF7 DNAJC12 USP2 HDAC11 PLN B3GALT2 ZNF608 RASSF9 CLMP ZNF609 SATB1 CYP17A1 CRACD PON3 CGNL1 AKAP7 MBOAT7 SCN4B TCF12 CLDN10 RMDN3 ADHFE1 FGFBP1 PSG6
METTL27 CALHM4 SGK2 SLCO2B1 UTRN AMIGO2 CNTFR LARGE2 ARHGAP6 PPP1R1B RNF150 CPVL PLA2G6 JPH1 ASAH1 PCCB FHOD3 PDK4 VIPR2 CALCA SORBS3 DYNC1I1 RPS6KA5 MTUS1 SLC25A33
CALCOCO2 NR3C1 SLC22A5 HES2 IRX4 SPR EMB NAA16 PHYHIP MUSTN1 ST3GAL5 PLPP6 DHRS3 MIA MST1 CREG1 LRRN2 LAMB2 EPHX2 CAVIN4 IL34 ABCG2 SLC10A5 FMO2 GPRIN2
KCNMB1 LY6G6D PLSCR4 CAMTA1 NPR3 CRNN UNC93B1 CRTAC1 PHYHD1 SPRY1 GCNT4 PRPF40B FHL1 FXYD1 RBM24 ECHDC1 KRT72 ARRDC3 NUPR2 SLC16A11 PTGIS PSPH ATP13A4 FCHO1 CLDN3
KRT27 KRTAP9-4 TPP2 ACOX2 CREB5 BHLHE41 REV3L SLC9A2 ALDH1A1 TLN2 ENPP3 ACOT2 SEC14L4 HSD3B1 RORA NOVA1 CEACAM7 C4B_2 CEP126 KRT82 IQSEC1 APOE PIK3IP1 FMO5 BCL7A
PTPRD MMUT CYB5R3 MBP PEG3 MAT1A KRTAP3-1 GPRC5D CTTNBP2 WASF3 TNS1 ABHD5 SLCO3A1 BCAT2 S100A13 SFMBT2 CATSPERG B3GALT4 ENTREP1 SLC35F3 CPE LIFR MGST1 SCRN3 POLR3GL
PIERCE2 PLBD1 SCARB1 MCCC1 KLHL24 TFAP2B DAPL1 RIC3 MACROH2A2 IRAK2 MCF2L PRDM8 IGIP LTF ACYP2 CITED2 SLC40A1 UST SLC7A8 IQGAP2 SGPL1 BMAL1 PGM5 PLIN2 KRT79
ADORA1 MYOM1 EPS8L3 KMT2C PSG1 FKBP5 CCL26 ECHS1 PLA2G7 GNG4 KRT25 KANK2 PHGR1 AASS LHX2 ISLR RETREG1 PIGZ BBOX1 ELOVL3 SSPN CEACAM1 AFF1 INHBB ATP6V1B1
RAMP1 ZNF8 KRTAP12-2 SOAT1 PDK3 SLC25A34 LY75-CD302 CHD1L C2CD2 HOXA5 KRT81 MGLL NAMPT IRX6 GPNMB EFNA5 RRAGB MPIG6B COCH GABARAPL3 HSD17B13 NAALADL2 SLC6A4 PAK3 KRT28
CERS5 ADGRG1 FGF22 VIPR1 KRT35 RBL2 CCND3 FITM1 GSN TLCD1 GABRP PPARG ABTB1 BOC SETMAR CREBRF TGFBR3 CPA4 IQCK SPRY2 TTLL10 NFE2L3 CHODL ADIG ABR
TPPP FKBP15 PIK3R1 ROBO2 ZNF362 ACAT1 CERS4 FRY RYR2 AMOT LPAR2 SELENOP PRR15L GALNT15 ITPR1 SLC22A17 DNAI7 FGF18 GLT8D2 MGST2 KRT85 BCL6 KRT75 NPY5R PDZRN3
SCGB2A1 FAM234A ADGRG6 SHISA2 GCDH NR1D1 CDK3 SLC15A1 KRT74 LY75 GLUL GGACT ZFP36L2 ZC3H6 MYB DDHD1 EPHB1 GAS6 ZNF438 DDAH2 ADSS1 SYBU MMP7 ACVR2B PDK2
REEP5 GATA3 GABARAPL1 KRTAP1-5 ADGRD1 ADCY2 SH3BGR RXRG KRTAP9-8 CRISPLD1 MST1L CLSTN3 GPR173 GJB1 MUC15 BTC CDK18 C4A CD36 URAD ITGA7 WFDC2 TMEM43 ANKH EPB41L3
TTC7A ABHD1 GRB14 AADACL3 MYCN ATP13A5 GHR SPEF2 ST8SIA1 S100A3 FYB2 ECI2 TDO2 ZNF22 KRTAP9-9 EZH1 JMJD7-PLA2G4B ELF5 XPC C4B CCDC57 KRTAP9-7 SMPD1 FASN CIDEA
CAT ALCAM MPZ ID4 GNAL PLCB4 ZNF667 KRT15 NXPE3 CHD6 FA2H KIT TTC39B COQ8A RXRA PLCE1 FABP9 GSTT2B PPP1R36 NDRG4 KRTAP9-3 DGAT2L6 PRODH KRTAP1-1 HACD3
ACOT7 PSG8 GPC4 PMM1 ZBTB16 HNMT SLC6A15 CHST1 PATZ1 GAL3ST1 ZMIZ2 FAM234B MITF NME4 NRGN MEOX2 GJB4 RDH16 ACAD9 MOSPD1 MLF1 ORMDL3 SPATA7 TUBA8 SCGB2A2
SYNE2 SLC46A1 KRT8 RHBDD2 GPD1L ACSS3 PLA2G4B BAMBI PCCA SLC30A3 GSTT2 FGF21 FAM181B PDZD2 SFMBT1 NFIA LIN7B PSAPL1 BEND5 CROT RORC CLMN B4GALT6 PLXDC2 CPEB1
CYP11A1 ABCA5 RADIL CHRDL1 SORBS2 SLC25A20 PRLR ACSL3 GPAM LYSMD2 LRRN4CL DSG2 RHPN2 PXMP4 ADGRA3 DECR1 LHFPL5 KRT33A ABCA1 LMOD1 ZDHHC1 SLC39A2 KHK NECAB3 KDSR
LGR4 RNASE4 PDE1A IP6K2 HACD2 SYT1 LRRC17 CCDC30 FAT4 DST THRA ACER3 MCEE HAL FMO3 ATG14 RNF157 KRT7 SLC26A7 CD300LG LAMA2 CNN1 JADE2 LIPK AK4
NFATC1 CES4A PROCA1 TIPE1 GUCY1A1 PLEKHF1 KRTAP12-3 GJB3 THEM5 CALB1 ACSS2 LONRF1 RASD1 CEP112 IL1R2 CST6 GDAP1 PLAC9 ENPP4 MLLT3 NGFR AKR1C2 HEPHL1 IZUMO4 PGAP4
PSG3 IGFBP1 MOXD1 MCTP1 OSR1 HSPB6 SOX5 FAM167A MCRIP2 PTCH1 CGN POSTN FAR2 PIGR GPR155 TSACC GFRA1 SLC25A22 THRSP SLC29A1 EMC9 SESN1 LMBRD2 PSG7 ACSL1
CCN5 PDZK1 TSC22D3 KLF11 AGTR1 BEX1 FAIM POR ASPH NPTXR PSG4 NFIX KRT86 CPEB3 CSNK2A2 ICE2 VEGFD SULT1C4 LGI1 SIRT3 SUN2 SMIM5 SREBF1 ECH1 SRM
NEUROD2 AKAP12 NGEF AKR1C1 PTN IQCE CAV1 SECISBP2L RASEF OTOR ZNF395 RBPMS2 CIRSR TET1 CEACAM5 CYP8B1 ITPKB FST AKR1C4 CSPP1 MOSPD2 ALDH3A2 KRT26 KRT18 MT4
ARMC12 TXNIP AGMO GATM KRTAP9-2 CIART FBP1 ACSM1 ACE2 BEX2 CFH PDCD7 DES DIPK1B PIK3C2G NPNT ETNPPL OSR2 RNF34 ATP1A2 HSD3B2 SERPINB10 NTRK3 VTCN1 ANGPT4
PCOLCE2 STARD5 ETV5 SPP1 KLF15 TCAIM MBOAT2 HOXC8 SLC27A4 ZDHHC9 FAM13A CES3 JPH4 TLR5 ALDH2 LPIN2 EFHD1 CDKL2 LGALS4 TRIM2 MLPH RHPN2P1 ACSBG1 HADH SLC35D3
PTER PTPRU KRTAP1-3 KRT19 NUPR1 PI16 COL6A2 MCFD2 TMEM220 LCN2 ACKR4 AK4P3 AXDND1 KRT32 CXCL12 PADI3 NKAPL TCHHL1 NFIB KRT40 TANC1 SLC34A2 TEX264 PDZK1P1 AKR1C3
PKIB ODAD4 APOD FCGRT AS3MT SULT4A1 EPCAM KRTAP1-4 CLDN8 IFT81 IL38 MOGAT2 WIF1 TRIM36 SRCIN1 ADAMTS19 TMBIM6 PLP1 SCUBE2 KLHL22 SPOCK2 CYP2B6 LVRN CA5B AMACR
PLA2R1 KRTAP3-3 TPD52L1 TMEM268 SGPP1 EHHADH FBXO44 POPDC3 DEPP1 TMEM109 FITM2 GSPT2 ACAD8 PARD3B SMARCD3 KRTAP11-1 MAP1B LIPM PLPP4 LDAH DBP SLC19A3 CR2 HSD17B12 KRTAP9-6
PEX16 ARSB ACOT1 LIX1 ENPP1 CD55 CERS2 BMP4 F3 PSG9 IL20RA NIBAN1 CEACAM6 AOX1 MYOC MYH11 SULT1C3 ZNF853 TENM4 PCBD1 PENK

Gene list: PMC9388621-41598 2022 17111 MOESM4 ESM.xlsx-DOWN Overlapacuteandchronic M1-symbol
Study: PMC9388621
